# Multiple small medullary renal cysts

Organism: Homo sapiens
Source: DisGeNET, all sources
Class: Disease or Syndrome

Score 0.1 to 0.3 (6):
JAG1 CLCN5 UMOD RPGRIP1L CC2D2A TMEM67

UMLS: C4024644
